Disease: Desbuquois syndrome
Species: Homo sapiens
Database: DisGeNET, all sources
UMLS: C0432242
Class: Disease or Syndrome

Score 0.3 or more (2):
- CANT1 (calcium activated nucleotidase 1)
- XYLT1 (xylosyltransferase 1)

Score below 0.1, mostly text-mined (7):
CHST3, FLNB, PGM3, FAM20B, BPNT2, CSGALNACT1, XYLT2
